Relations of Homo sapiens HSPA12A in curated interaction databases, through Pathway Commons

HSPA12A interacts with AIFM1 (BioGRID) [PMID 33961781]; AKAP12 (BioGRID) [PMID 33957083, 33961781, 35271311]; AP5M1 (BioGRID) [PMID 33961781]; APEX1 (BioGRID) [PMID 28986522]; ARHGAP35 (BioGRID) [PMID 33961781]; ARHGEF10 (BioGRID) [PMID 33961781]; ART3 (BioGRID) [PMID 26186194, 28514442]; BCOR (BioGRID) [PMID 33961781]; BSG (IntAct/BioGRID) [PMID 26186194, 28514442]; CCL22 (IntAct/BioGRID) [PMID 28514442]; CD58 (BioGRID) [PMID 33961781]; CD80 (BioGRID) [PMID 33961781]; CDC5L (IntAct/BioGRID) [PMID 20467437]; CFTR (IntAct) [PMID 36012204]; CHUK (BioGRID) [PMID 33961781]; CLNS1A (BioGRID) [PMID 33957083]; COPS3 (BioGRID) [PMID 33961781]; COPS6 (BioGRID) [PMID 33961781]; COPS7B (BioGRID) [PMID 33961781]; CTDSPL (IntAct/BioGRID) [PMID 27880917]; DDX3X (BioGRID) [PMID 34445801]; DKKL1 (IntAct/BioGRID) [PMID 28514442, 33961781]; DLG1 (BioGRID) [PMID 33957083]; DNAJC5 (BioGRID) [PMID 33957083]; DPP4 (BioGRID) [PMID 34709727].
HSPA12A interacts with EBAG9 (BioGRID) [PMID 34079125]; EGFR (BioGRID) [PMID 35384245]; ELP1 (BioGRID) [PMID 33957083]; ELP2 (BioGRID) [PMID 33957083]; EPB41L3 (IntAct/BioGRID) [PMID 24366813, 33957083, 33961781, 35271311]; FAM174A (IntAct/BioGRID) [PMID 28514442, 33961781]; FGFR1 (IntAct/BioGRID) [PMID 35384245]; FGFR3 (IntAct/BioGRID) [PMID 35384245]; GLMP (IntAct/BioGRID) [PMID 28514442]; GPR45 (BioGRID) [PMID 33961781]; GPS1 (BioGRID) [PMID 33961781]; HRAS (BioGRID) [PMID 30655611]; HSPA12B (IntAct/BioGRID) [PMID 32296183, 33957083, 33961781]; ICAM1 (BioGRID) [PMID 33961781]; ICAM5 (BioGRID) [PMID 33961781]; ITPR3 (BioGRID) [PMID 35271311]; KCNJ2 (IntAct) [PMID 32541000]; KCNK3 (IntAct) [PMID 36012204]; KRT222 (BioGRID) [PMID 33961781]; LAMP1 (BioGRID) [PMID 34079125]; LAMP2 (IntAct/BioGRID) [PMID 28514442, 33961781]; LAMP3 (IntAct/BioGRID) [PMID 28514442, 33961781]; LONP2 (BioGRID) [PMID 33961781]; M6PR (IntAct/BioGRID) [PMID 30679749]; MACROD2 (BioGRID) [PMID 33961781].
HSPA12A interacts with MAPT (IntAct) [PMID 32812023, 35063084]; MED23 (BioGRID) [PMID 35831314]; MEGF10 (IntAct) [PMID 12421765, 14681467]; MGARP (BioGRID) [PMID 33961781]; MGST3 (IntAct/BioGRID) [PMID 28514442]; MISP (IntAct/BioGRID) [PMID 28514442]; NAAA (BioGRID) [PMID 33961781]; NCOA7 (BioGRID) [PMID 33961781]; NFXL1 (BioGRID) [PMID 33961781]; NPTN (BioGRID) [PMID 33961781]; NRCAM (IntAct/BioGRID) [PMID 12421765]; OAS3 (BioGRID) [PMID 35831314]; PALLD (BioGRID) [PMID 33961781]; PHACTR4 (BioGRID) [PMID 33961781]; PLEKHA4 (BioGRID) [PMID 31091453]; PLEKHG4 (BioGRID) [PMID 33961781]; PODXL (IntAct/BioGRID) [PMID 28514442, 33961781]; PRCC (BioGRID) [PMID 33961781]; PRKAR2A (BioGRID) [PMID 35271311]; PRKN (BioGRID) [PMID 35256949]; PTPRG (IntAct/BioGRID) [PMID 27880917]; RAC1 (BioGRID) [PMID 31871319]; RB1CC1 (BioGRID) [PMID 33957083, 33961781]; RHOA (BioGRID) [PMID 31871319]; RHOB (BioGRID) [PMID 31871319].
HSPA12A interacts with RHOD (BioGRID) [PMID 31871319]; RHOF (BioGRID) [PMID 31871319]; RHOG (BioGRID) [PMID 31871319]; RHOU (BioGRID) [PMID 31871319]; SLC12A2 (BioGRID) [PMID 33957083]; SLFN11 (BioGRID) [PMID 33536335]; SNAP23 (BioGRID) [PMID 33957083]; SNCB (BioGRID) [PMID 33961781]; SNW1 (IntAct/BioGRID) [PMID 20467437]; SORL1 (IntAct/BioGRID) [PMID 30679749]; SPTAN1 (BioGRID) [PMID 33957083]; SPTBN1 (BioGRID) [PMID 33957083]; SRSF11 (BioGRID) [PMID 36394206]; SYVN1 (BioGRID) [PMID 32754264]; TGOLN2 (IntAct/BioGRID) [PMID 26186194, 28514442]; TMEM17 (IntAct/BioGRID) [PMID 26638075]; TMEM263 (BioGRID) [PMID 33961781]; TMEM51 (IntAct/BioGRID) [PMID 26186194, 28514442, 33961781]; TMEM9 (BioGRID) [PMID 33961781]; TNF (IntAct/BioGRID) [PMID 26186194, 28514442]; TRIM67 (BioGRID) [PMID 36215168]; USP32 (IntAct/BioGRID) [PMID 28514442]; VANGL1 (BioGRID) [PMID 33957083]; WBP1 (IntAct/BioGRID) [PMID 26186194, 28514442]; ZNG1A (BioGRID) [PMID 26186194, 33961781].
HSPA12A interacts with ZNG1B (IntAct/BioGRID) [PMID 26186194, 28514442, 33961781].